Monocyte, Heart
Mus musculus, CellMarker 2.0

Cell Ontology: CL:0000576
Papers: Single-cell expression profiling reveals dynamic flux of cardiac stromal, vascular and immune cells in health and injury. eLife 2019 (PMID 30912746) | Single-Cell Sequencing of Mouse Heart Immune Infiltrate in Pressure Overload-Driven Heart Failure Reveals Extent of Immune Activation. Circulation 2019 (PMID 31661975)
Tissue: Heart
Condition: normal

Marker genes (3):
- Cd14 (CD14 antigen): experiment (PMID 31661975)
- Cd68 (CD68 antigen): experiment (PMID 30912746)
- Itgam (integrin alpha M): experiment (PMID 30912746)
